# Pseudofolliculitis Barbae

Organism: Rattus norvegicus
Source: Rat Genome Database disease ontology annotations
Evidence codes: ISO sequence orthology

Genes annotated directly (1):
- Krt75 (keratin 75): ISO from CTD; ISO from ClinVar | susceptibility, ISO from OMIM

Identifier: DOID:9006643
Synonyms: ingrown hairs; KRT75-RELATED CONDITION; PFB; Pili Incarnati
Parent terms: is a hair disease
